mitochondrial respiratory chain complex III (GO:0005750)
Caenorhabditis elegans, WormEnrichr library GO Cellular Component GeneRIF

Set type: genes linked to the term through PubMed papers that mention both

Genes (10):
acn-1, ceh-23, clk-1, fat-1, isp-1, nuo-6, sod-2, sod-3, taf-4, tpk-1
